Organism: Dictyostelium discoideum
Source: Gene Ontology annotations
Aspect: molecular function
Evidence codes: IBA biological aspect of ancestor; IEA electronic annotation; ISS sequence or structural similarity

Genes annotated directly (2):
- asnS1: enables, IEA; IBA
- asnS2: enables, IEA; ISS; IBA

GO term: asparagine-tRNA ligase activity
Catalysis of the reaction: L-asparagine + ATP + tRNA(Asn) = AMP + Asn-tRNA(Asn) + diphosphate + 2 H+.
Identifier: GO:0004816
Synonyms: asparaginyl-tRNA synthetase activity
Parent terms: is a aminoacyl-tRNA ligase activity
